Organism: Sus scrofa
Source: Gene Ontology annotations
Aspect: cellular component
Evidence codes: IBA biological aspect of ancestor; IEA electronic annotation

Genes annotated directly (3):
- BORCS5 (BLOC-1 related complex subunit 5): part of, IBA; IEA
- BORCS6 (BLOC-1 related complex subunit 6): part of, IBA; IEA
- BORCS7 (BLOC-1 related complex subunit 7): part of, IBA; IEA

Genes annotated directly: part of, IEA (4):
BLOC1S1 BLOC1S2 KXD1 SNAPIN

GO term: BORC complex
A protein complex that is involved in positioning of the lysosome within the cytoplasm and which is composed of BLOC1S1, BLOC1S2, BORCS5, BORCS6, BORCS7, BORCS8, KXD1 and SNAPIN. The BORC complex recruits ARL8 at the cytosolic face of lysosomes and couples them to microtubule plus-end-directed kinesin motors.
Identifier: GO:0099078
Parent terms: is a intracellular protein-containing complex
